Compounds and their targets, Probes & Drugs
Organism: Homo sapiens
Each line gives the genes, then the name.

TNIK (biochemical pActivity 5.87) -> TNIK-IN-2
TNIK (biochemical pActivity 7.0; cellular pActivity 7.0) -> KY-05009
TNIK (biochemical pActivity 7.3) -> TNIK-IN-5
TNIK (biochemical pActivity 7.55) -> NCB-0846
TNIK (biochemical pActivity 7.96; cellular pActivity 4.58) -> TNIK-IN-7
TNIK (biochemical pActivity 8.1; cellular pActivity 5.2); KCNH2 (biochemical pActivity 5.33) -> TINK-IN-1
TNIK (biochemical pActivity 8.22) -> TNIK-IN-8
TNIK (biochemical pActivity 8.22; cellular pActivity 4.57); KCNH2 (biochemical pActivity 5.89) -> PD218174
TNIK (biochemical pActivity 8.89) -> TNIK&MAP4K4-IN-1
TNIK (cellular pActivity 6.93); MINK1 (cellular pActivity 7.6); MAP4K4 (cellular pActivity 7.6) -> TNIK-IN-6
TNIK (inhibitor; biochemical pActivity 8.52) -> PMID23232060C5
TNK1 (inhibitor; biochemical pActivity 6.04); MTHFD1 (inhibitor; biochemical pActivity 5.69) -> GW497681X
TNK2 (biochemical pActivity 6.0) -> PD218507
TNK2 (biochemical pActivity 6.35) -> US8481733, 118
TNK2 (biochemical pActivity 6.58); EGFR (cellular pActivity 7.64) -> EGFR/ACK1-IN-1
TNK2 (biochemical pActivity 6.63) -> US8481733, 95
TNK2 (biochemical pActivity 6.67) -> US8481733, 106
TNK2 (biochemical pActivity 6.99) -> SYN-DFCI-00114
TNK2 (biochemical pActivity 7.22); MAP4K2 (biochemical pActivity 6.03) -> PD134244
TNK2 (biochemical pActivity 7.68); MAP4K2 (biochemical pActivity 5.97) -> PD134245
TNK2 (biochemical pActivity 8.15); AURKA (biochemical pActivity 7.01); AURKB (biochemical pActivity 6.67) -> XMD16-5
TNK2 (inhibitor; biochemical pActivity 9.0); LCK (inhibitor; biochemical pActivity 8.3) -> PMID17280833C30
TNKS (biochemical pActivity 5.04); PARP14 (biochemical pActivity 6.31); PARP1 (biochemical pActivity 4.93) -> H10
TNKS (biochemical pActivity 5.3); CYP19A1 (biochemical pActivity 5.17) -> PD143277
TNKS (biochemical pActivity 6.07); TNKS2 (biochemical pActivity 6.92) -> AJ4
TNKS (biochemical pActivity 6.11); PARP2 (biochemical pActivity 5.33); TNKS2 (cellular pActivity 5.96) -> PD242529
TNKS (biochemical pActivity 6.7); TNKS2 (biochemical pActivity 6.72) -> K4F
TNKS (biochemical pActivity 6.71); PARP1 (biochemical pActivity 5.99; cellular pActivity 5.97); TNKS2 (cellular pActivity 6.75) -> PD183310
TNKS (biochemical pActivity 6.77); TNKS2 (biochemical pActivity 7.2); WNT3A (cellular pActivity 7.11) -> exo-IWR 1
TNKS (biochemical pActivity 6.9); TNKS2 (inhibitor; biochemical pActivity 8.15) -> OM-1700
TNKS (biochemical pActivity 7.01); TNKS2 (biochemical pActivity 6.72); PARP1 (biochemical pActivity 6.02) -> CHEMBL3589281 
TNKS (biochemical pActivity 7.24); PARP1 (biochemical pActivity 6.98; cellular pActivity 6.64); TNKS2 (cellular pActivity 6.72) -> PD183309
TNKS (biochemical pActivity 7.9); TNKS2 (biochemical pActivity 8.7) -> OM-153
TNKS (biochemical pActivity 8.2); TNKS2 (biochemical pActivity 7.1) -> TNKS1/2-IN-1
TNKS (cellular pActivity 5.82); TNKS2 (cellular pActivity 5.82) -> TNKS-IN-1
TNKS2 (biochemical pActivity 5.26); TUBA1A (biochemical pActivity 4.85) -> PD216981
TNKS2 (biochemical pActivity 5.57) -> PD217502
TNKS2 (biochemical pActivity 5.68) -> PD217257
TNKS2 (biochemical pActivity 5.96); TP53 (biochemical pActivity 6.4); FTL (biochemical pActivity 4.8) -> PD230409
TNKS2 (biochemical pActivity 6.24) -> PD242237
